Relations of Homo sapiens PXYLP1 in curated interaction databases, through Pathway Commons

PXYLP1 interacts with ADCY9 (IntAct/BioGRID) [PMID 28514442, 33961781]; ADGRE4P (BioGRID) [PMID 33961781]; ATP1B3 (BioGRID) [PMID 26186194]; C1orf54 (BioGRID) [PMID 33961781]; CCL3 (BioGRID) [PMID 33961781]; CHRNB2 (BioGRID) [PMID 33961781]; CHRNE (BioGRID) [PMID 33961781]; CLEC12B (BioGRID) [PMID 33961781]; CUL3 (BioGRID) [PMID 35563538]; FBXL17 (BioGRID) [PMID 31560077]; FURIN (IntAct/BioGRID) [PMID 28514442, 33961781, 34709727]; GALNT10 (BioGRID) [PMID 33961781]; GNPTAB (IntAct/BioGRID) [PMID 28514442, 33961781]; GNPTG (BioGRID) [PMID 33961781]; HFE (BioGRID) [PMID 33961781]; HTR3B (BioGRID) [PMID 33961781]; INS (BioGRID) [PMID 33961781]; KLRC1 (BioGRID) [PMID 33961781]; KLRC2 (BioGRID) [PMID 33961781]; KLRC4 (BioGRID) [PMID 33961781]; LDLRAD1 (BioGRID) [PMID 33961781]; LY86 (BioGRID) [PMID 33961781]; MCOLN3 (IntAct/BioGRID) [PMID 28514442]; PDGFRA (BioGRID) [PMID 33961781]; PTCH1 (IntAct/BioGRID) [PMID 26186194, 28514442, 33961781].
PXYLP1 interacts with SCGB2A2 (BioGRID) [PMID 33961781]; TNFSF13B (IntAct/BioGRID) [PMID 28514442]; TOR1AIP2 (IntAct/BioGRID) [PMID 28514442]; WDTC1 (BioGRID) [PMID 33961781].